Gene list: lrig1
Organism: Homo sapiens
Source: Harmonizome dataset GeneRIF Biological Term Annotations
Set type: biological term
Association: gene-biological term associations from literature-supported statements describing functions of genes
Measurement: association by literature curation
leucine-rich repeats and immunoglobulin-like domains 1.  (NCBI Entrez Gene Database, 26018)

Genes (13):
APOH, BCL2, EGF, EGFR, ERBB2, ERBB3, ERBB4, LRIG1, LRIG2, LRIG3, MET, TOP2A, USP8
